SC-10
Homo sapiens, Probes & Drugs

Targets (10):
- CYP1A2 (cytochrome P450 family 1 subfamily A member 2): biochemical pActivity 5.2
- CYP2C19 (cytochrome P450 family 2 subfamily C member 19): biochemical pActivity 6.9
- CYP3A4 (cytochrome P450 family 3 subfamily A member 4): biochemical pActivity 5.1
- KMT2A (lysine methyltransferase 2A): biochemical pActivity 4.4
- LEF: biochemical pActivity 4.5
- MEN1 (menin 1): biochemical pActivity 4.4
- RORC (RAR related orphan receptor C): biochemical pActivity 4.6
- TDP1 (tyrosyl-DNA phosphodiesterase 1): biochemical pActivity 4.45
- TP53 (tumor protein p53): biochemical pActivity 4.5
- TSHR (thyroid stimulating hormone receptor): biochemical pActivity 5.2
